Organism: Homo sapiens
Source: Harmonizome dataset TargetScan Predicted Nonconserved microRNA Targets
Set type: microRNA
Association: target gene-microRNA associations predicted using nonconserved miRNA seed sequences
Measurement: association by computational motif search

Genes (643):
MKRN2, OTUD5, OGDH, PRAF2, ABCB5, ATP5MC3, LMTK1, TMEM150A, ACER2, TMEM187, TRABD2B, CIMAP1C, CLDN23, TMEM183BP, RGS1, MRPS5, DNALI1, ZNF177, LARGE2, TECR, CRIP3, NAALADL1, F8A1, TEC, PGRMC2,
SLFNL1, NEXMIF, ALG10B, PTGFR, TSPAN11, RPRM, ZNF559-ZNF177, ASB2, CEP44, ODC1, UBR2, NFATC2, FAM114A2, LRRC27, RTL10, CALM3, PYGB, SUPT3H, ADCK1, RAB14, VENTX, GCM1, SELL, PAQR8, NCAPH,
SCAF1, FOXM1, CXCL16, NDUFB7, C1QTNF6, SYDE2, ADAM30, HTR3A, TMEM208, ARMH3, COL4A6, RBM5, TMED3, ZNF561-AS1, PLCB1, ITSN1, TAF1C, CPNE6, PPP5D1P, GLYCTK, CDC42SE1, AWAT1, TOMM22, TMEM183A, SCN7A,
METTL13, MUL1, GSS, CLEC7A, MORC2, WDR41, PISD, RCC1L, MAPKBP1, TMEM186, DPYSL4, LRRC47, ATG4D, METTL27, IL17A, GOLGA4, TMEM25, CHRND, ACACA, RFFL, SEMA4F, SLC38A3, KLHDC7B, SLC4A3, RIPPLY3,
TCL1B, PLA2G6, KRT82, KCTD19, ABCF2, ITGA5, HES7, ATPAF1, SLC26A1, ATP11C, SLC26A6, KRT77, MPV17L2, ADGRA1, NTAQ1, KCTD15, PEX10, TGFBR3, CDH5, CMTM7, DAP, NDUFA11, CHN2, MYADML2, FNIP2,
BICDL1, VSIR, PDXP, ZNF362, TFAP2E, SCN4A, CDK5R2, RAC2, RAB8A, MAP7D1, CMTM3, PLXNB2, RLIM, NCS1, TUBB6, SSNA1, BGN, GATD3, PHF2, PHF8, ANGPTL2, PLEKHA7, ATCAY, CD1C, TFEB,
OBSL1, HRH2, ZNF608, MFSD12, SBK1, GAB4, S1PR3, PRICKLE3, TACC1, PTDSS2, GARRE1, B4GALNT1, TMEM68, HOXB9, SLC52A3, EGFL7, LMF1, CACNA1S, KRTAP2-2, PDK2, NPM2, SERPIND1, ADGRB2, IQSEC1, RTEL1,
CD44, LINC03040, TRIM26, SGSM3, NOS1, ALDOC, ADGRL1, DVL1, INTS3, GABRR2, LHX3, FXYD7, PNKD, NFATC1, IRF1, GOLGA7, AGAP3, USP18, SVEP1, KIF6, CCDC33, CNN2, PLD5, NAGPA, ASB6,
TMEM144, RELL2, LY6D, BAIAP2, ARSB, ATP2A3, RRBP1, ANP32A, RCC1, TENT5D, BMP8B, NUMBL, EPHA8, MORN3, TPCN1, MMP14, PACS1, OPA3, PFAS, NKX3-2, AQP5, CAMK1G, SNX29, ECEL1, ZNF84,
SLC11A2, RHBDF2, DMTN, FYCO1, BEND3, TGOLN2, IMPDH1, CDSN, KCTD21, KEAP1, KLHL30, ZBTB9, HPCA, NAT16, MYOCD, R3HDM4, EPHB3, GYS1, SLC6A9, SNX20, RAMP3, FOXL2NB, MTA1, IGFBP6, KCNIP3,
ARHGAP4, ITPA, TBR1, DEGS2, METTL16, ZBTB34, NCAN, SIGLEC5, ACADS, SLX9, STAT5A, VAX1, CD8A, MAPK4, TRPM2, AQP1, KCNT1, PRSS8, ASPNAT, ANO6, PRR35, MECR, PCIF1, RNF187, ARPC5,
CALML5, MRC2, UBA52, DISP3, ANPEP, KLHL29, DMWD, INKA2, ADAM19, ABHD12, CDC42EP1, TXNIP, INPP5E, DBF4B, ZMYND19, ADIPOR1, CC2D1A, NUCB1, RTL8B, RPUSD1, CDKN1A, ARHGEF4, LYNX1, HID1, SYNGR3,
MROH6, SAP30BP, FEZ1, SHC1, CRHR2, LARS2, EIF4EBP1, DEFB132, TEKT4P2, NTM, WDR81, TRNP1, TRIM11, CDPF1, ABCC5, TSPAN5, DUSP7, SORCS2, ELF4, TCAIM, NFAM1, PML, IFFO1, LNPK, ERC1,
PGP, EXOC3, FUT1, NHERF2, HAPLN3, PRKACA, RNF38, PDGFRB, RTP1, FBXO44, HRH3, FGF18, MAML1, VAMP4, EML6, CLCF1, PRRG2, SCARF2, TSPYL6, DDX54, CGNL1, BOK, NDST1, RANBP1, ALDH1A2,
WNT3A, PTPRB, PIM1, HAP1, CCNF, AGPAT3, PDHA1, OAF, FAM3A, EPN2, LAD1, TLNRD1, RABIF, YJU2B, ACTL7A, ZHX3, PTK2B, TBXT, NISCH, ATP2B3, UBE2D4, TMEM229B, GTF2E1, WBP1L, RTBDN,
NCDN, NGFR, FGFR3, THY1, PLA2G2F, GGPS1, TMEM8B, ADRA1B, TFCP2L1, SOX13, HDDC2, CPLX2, DIXDC1, CPTP, DLGAP3, PLBD2, PTK6, PLTP, MLPH, CLCN7, CAPN15, UBE2L3, NCKIPSD, BABAM2, HIPK1,
GLYR1, PRRC2B, STX2, ABCD1, ARHGEF16, EGR1, KLF1, ZNF629, STK40, FAM219A, AVPR2, ATP6V1G2, IQGAP3, PDCD1, ALKBH5, LRRFIP1, SOX21, EVC, ATP10B, C1QTNF8, RAB9B, SLC25A37, VAV3, NUB1, DPY19L2,
USP4, POLR2H, STON1, SLCO3A1, SRGAP3, ZMYM4, HPS4, SLC5A6, WDR18, LGMN, GREM2, TRIM27, MARVELD1, MPV17, CTSS, GID8, MICALL1, ASPH, NTSR1, MRFAP1L1, TADA1, PYGM, SMG6, SCN1A, FAM20C,
GLUL, LGI2, PRXL2B, H2AJ, NRSN2, ARNT2, TSPEAR, KRTAP5-9, AGXT2, NOS1AP, NAXE, RIC8A, CACTIN, IGSF9B, SP8, DGKB, PGBD5, TMEM234, LYPD1, AARS1, RTKN, ARID5B, CENPO, MAFK, PRKCQ,
SEC16B, LRRC15, MPP1, MSRB3, MRPL18, RNASEK, BCORL1, NCEH1, CEND1, SLC25A44, ZNF655, PHOSPHO1, MCIDAS, NAT9, TRIM65, CYB561D2, PDYN, POM121C, HSPA1L, CHIT1, SQSTM1, FOXI2, HSPA12A, ATP6V1E1, SLC16A11,
GIMAP6, POM121, GIMAP1, ELFN1, ATP11B, EVA1C, ARC, MAP3K14, HCN4, ZYX, KIF3B, OR2H2, CELSR3, SERINC5, CCDC28B, SPINT1, CBFA2T3, CDC20B, KCTD2, POLR1A, ACSF3, ACAP3, DHRS13, GRAMD2A, ZNF282,
WLS, TPD52L1, UNC45A, C11orf87, SSC4D, ZCCHC3, TMED9, CES4A, ADGRE1, SACK1A, EGFR, ZDHHC6, IL27, FKBP4, NF2, PKNOX2, SLC25A13, OCEL1, VSX2, PLEKHN1, CPEB1, PRDM12, B3GNT7, SLC4A2, COL1A1,
MSI1, RGL1, MEAK7, USP51, PCGF3, TMEM260, SLC4A1, SMARCA4, BTBD9, ALOXE3, POP4, CINP, DUOX2, ALX4, TRIM55, NFIC, URI1, CAPN5, CAPN6, CHL1, CD72, DDX46, NPC1L1, CCDC85C, SUPT6H,
PET100, CILP2, NAA40, ERVFRD-1, SEPTIN6, GIN1, MOV10, SP6, KRT72, SLC44A2, ESRRB, ACOT2, PYCR2, REN, ACVR1B, SETD1B, MFGE8, CCL25, FIP1L1, FIGNL2, CDR2L, URM1, YDJC, VAC14, LIMK2,
RPH3A, FKRP, LOC100130705, MYEF2, IDH2, SAMD4B, MCM7, BTK, TNRC6C, CHST6, TP73, USP5, PPP1R11, CHST2, CX3CL1, ADAMTS9, MYD88, FAM185A, NKG7, KIAA1549L, THEM4, MAPK8IP2, KIFAP3, NUP210, PPME1,
GYG2, BCKDHB, PDPK1, S100A16, ZFP36, CTDSP1, APBB1, CHD3, E2F2, SYNGR2, PPP2R5B, MXRA7, EGR3, CRLF1, FOSL2, SLC35H1, MAP3K9, ZFPL1

Gene list: hsa-miR-423-5p
Link: http://www.targetscan.org/cgi-bin/targetscan/vert_70/targetscan.cgi?mirg=hsa-miR-423-5p
